microRNA set: OPN1SW
Species: Homo sapiens
Database: miEAA, miRTarBase mature

microRNAs (1):
- hsa-miR-335-5p
